nephron progenitor
Danio rerio, Alliance of Genome Resources curated wild-type expression

Cluster of cells comprising a portion of tissue which gives rise to new mesonephric nephrons.  The cluster contains self-renewing stem cells.

Identifier: ZFA:0005587
Parent terms: is a portion of tissue; part of kidney
Aspect: zebrafish anatomy

Genes expressed here (5):
- nphs1 (NPHS1 adhesion molecule, nephrin): (Larval:Days 7-13, RNA in situ) PMID:25677367
- lhx1a (LIM homeobox 1a): (Larval:Days 7-13, RNA in situ) PMID:25677367
- wt1b (WT1 transcription factor b): (Larval:Days 21-29, RNA in situ) PMID:25677367; (Larval:Days 7-13, RNA in situ) PMID:25677367
- cdh17 (cadherin 17, LI cadherin (liver-intestine)): (Larval:Days 7-13, RNA in situ) PMID:25677367
- pax2a (paired box 2a): (Larval:Days 7-13, RNA in situ) PMID:25677367
